Organism: Danio rerio
Source: FishEnrichr library GO Biological Process 2018
Set type: genes annotated to a Gene Ontology biological process

Genes (53):
rps3, blm, rfc2, ube2t, fancd2, casp2, ube2b, baxa, bccip, ube2a, casp9, rfc3, baxb, ube2al, trrap, crip1, smarcb1a, usp28, rfc5, rmi2, rfc4, nsmce4a, sprtn, stk33, pole3,
recql, zbtb18, atm, mtor, smg1, herc2, hpf1, boka, atr, zbtb3, h2ax, brat1, zgc:110269, mettl3, bokb, mcl1b, bcl2b, gtf2h1, ints3, znf281a, mcl1a, phkg1b, aktip, cry5, zbtb11,
zbtb47b, fen1, bcl2a

Gene set: chchd6a
